Phenotype: Curved toe phalanx
Species: Homo sapiens
Database: Human Phenotype Ontology gene annotations
Description: A deviation from the normal straight form of one or more toe phalanges.
Identifier: HP:0010176
Synonyms: Curved phalanges of the toes; Curved toe bone
Parent terms: is a Abnormal toe phalanx morphology

Genes with this phenotype in their diseases (4):
- COL6A3 (collagen type VI alpha 3 chain): Bethlem muscular dystrophy (ORPHA:610, occasional)
- COL6A1 (collagen type VI alpha 1 chain): Bethlem muscular dystrophy (ORPHA:610, occasional)
- COL6A2 (collagen type VI alpha 2 chain): Bethlem muscular dystrophy (ORPHA:610, occasional)
- COL12A1 (collagen type XII alpha 1 chain): Bethlem muscular dystrophy (ORPHA:610, occasional)
